# zak

Organism: Homo sapiens
Source: Harmonizome dataset GeneRIF Biological Term Annotations
Set type: biological term
Association: gene-biological term associations from literature-supported statements describing functions of genes
Measurement: association by literature curation

sterile alpha motif and leucine zipper containing kinase AZK. This gene is a member of the MAPKKK family of signal transduction molecules and encodes a protein with an N-terminal kinase catalytic domain, followed by a leucine zipper motif and a sterile-alpha motif (SAM). This magnesium-binding protein forms homodimers and is located in the cytoplasm. The protein mediates gamma radiation signaling leading to cell cycle arrest and activity of this protein plays a role in cell cycle checkpoint regulation in cells. The protein also has pro-apoptotic activity. Alternate transcriptional splice variants, encoding different isoforms, have been characterized. [provided by RefSeq, Jul 2008] (NCBI Entrez Gene Database, 51776)

Genes (6):
- JUN (Jun proto-oncogene, AP-1 transcription factor subunit)
- KTN1 (kinectin 1)
- MAP3K20 (mitogen-activated protein kinase kinase kinase 20)
- MAPK8 (mitogen-activated protein kinase 8)
- ROCK1 (Rho associated coiled-coil containing protein kinase 1)
- ZNF33A (zinc finger protein 33A)
